Organism: Xenopus laevis
Source: Alliance of Genome Resources disease annotations
Evidence codes: IEA electronic annotation

Associated genes (1):
- stag3.L (STAG3 cohesin complex component L homeolog): implicated via orthology, IEA based on STAG3 (Hsa)

Disease: primary ovarian insufficiency 8
A primary ovarian insufficiency that has material basis in homozygous mutation in the STAG3 gene on chromosome 7q22.
Identifier: DOID:0080865
Synonyms: POF8; premature ovarian failure 8; primary ovarian failure 8
Parent terms: is a autosomal recessive disease; is a primary ovarian insufficiency
